# MP:0002264 abnormal bronchus morphology

Organism: Mus musculus
Source: Enrichr library MGI Mammalian Phenotype 2017
Set type: genes associated with a phenotype

Genes (14):
- Mtap (methylthioadenosine phosphorylase)
- Sox11 (SRY (sex determining region Y)-box 11)
- Nkx2-1 (NK2 homeobox 1)
- Robo1 (roundabout guidance receptor 1)
- Acvr2b (activin receptor IIB)
- Fgf23 (fibroblast growth factor 23)
- Med1 (mediator complex subunit 1)
- Lefty1 (left right determination factor 1)
- Traf4 (TNF receptor associated factor 4)
- Cftr (CF transmembrane conductance regulator)
- Kras (Kras proto-oncogene, GTPase)
- Lamc1 (laminin, gamma 1)
- Egfr (epidermal growth factor receptor)
- Il4ra (interleukin 4 receptor, alpha)
